Organism: Caenorhabditis elegans
Source: WormEnrichr library Coexpression Predicted GO Biological Process 2018
Set type: genes predicted for the term from their co-expression with genes already linked to it

Genes (68):
- ace-1 (Acetylcholinesterase 1)
- acy-1 (adenylate cyclase)
- acy-3 (adenylate cyclase)
- apl-1 (Amyloid-beta-like protein)
- asd-2 (K Homology domain-containing protein;RNA-binding protein asd-2)
- atf-4 (Transcription factor atf-4 homolog)
- atgp-1 (Aamy domain-containing protein;alpha-glucosidase)
- B0198.3 (Protein kinase domain-containing protein)
- bre-1 (GDP-mannose 4,6 dehydratase 1)
- C26B9.5 (Serine protease K12H4.7)
- C26C6.9 (GOLD domain-containing protein)
- C55A6.7 (DeHydrogenases, Short chain)
- cal-5 (EF-hand domain-containing protein)
- catp-5 (Cation-transporting ATPase;Cation-transporting ATPase catp-5)
- cav-2 (Caveolin-2)
- cbl-1 (cystathionine gamma-lyase;plant cystathionine gamma-synthase)
- cdkl-1 (Cyclin-dependent kinase-like 1;cyclin-dependent kinase)
- ceh-31 (Homeobox protein ceh-31)
- cka-2 (Choline kinase A2)
- clip-1 (CAP-Gly domain-containing linker protein 1 homolog)
- dpy-31 (Zinc metalloproteinase dpy-31)
- egl-15 (Myoblast growth factor receptor egl-15;receptor protein-tyrosine kinase)
- egl-44 (TEA domain-containing protein;Transcription enhancer factor-like protein egl-44)
- elt-3 (Transcription factor elt-3)
- exc-7 (RRM domain-containing protein)
- F26E4.3 (putative peptidase C1-like protein F26E4.3)
- F43B10.1 (EF-hand domain-containing protein)
- fut-8 (Alpha-(1,6)-fucosyltransferase)
- gpa-17 (G Protein, Alpha subunit)
- gsa-1 (Guanine nucleotide-binding protein G(s) subunit alpha)
- hlh-30 (Helix-loop-helix protein 30)
- inpp-1 (Inositol polyphosphate-related phosphatase domain-containing protein)
- jkk-1 (Dual specificity mitogen-activated protein kinase kinase jkk-1)
- jun-1 (BZIP domain-containing protein;Transcription factor jun-1)
- kin-2 (cAMP-dependent protein kinase regulatory subunit)
- kin-29 (Serine/threonine-protein kinase kin-29)
- lev-1 (Acetylcholine receptor subunit beta-type lev-1)
- lgc-34 (Neurotransmitter-gated ion-channel ligand-binding domain-containing protein)
- lgc-44 (Neur_chan_LBD domain-containing protein)
- mab-31 (Male abnormal protein mab-31)
- mdl-1 (Mad-like protein 1)
- mig-6 (Papilin)
- nhr-3 (Nuclear hormone receptor family member nhr-3)
- nsy-4 (Clc-like protein)
- pah-1 (Phenylalanine-4-hydroxylase)
- pat-4 (Integrin-linked protein kinase homolog pat-4)
- ptb-1 (RRM domain-containing protein)
- ras-1 (R-RAS related)
- rfip-1 (FIP-RBD domain-containing protein)
- rrc-1 (GTPase-activating protein rrc-1)
- rtkn-1 (PH domain-containing protein)
- sem-4 (Spalt-like protein sem-4)
- soc-2 (Leucine-rich repeat protein soc-2)
- sup-10 (Putative potassium channel regulatory protein sup-10)
- sup-9 (Two pore potassium channel protein sup-9)
- tag-343 (RNA polymerase II-associated factor 1 homolog)
- twf-2 (Twinfilin)
- unc-115 (Actin-binding lim zn-finger protein limatin involved in axon guidance)
- unc-14 (RUN domain-containing protein)
- unc-36 (Voltage-dependent calcium channel unc-36)
- unc-43 (Calcium/calmodulin-dependent protein kinase II association-domain domain-containing protein;Calcium/calmodulin-dependent protein kinase type II)
- unc-96 (CRE-UNC-96 protein)
- unc-98 (Zinc finger protein unc-98)
- vab-3 (Paired box protein 6 homolog)
- vab-9 (Transmembrane protein 47)
- vha-20 (Renin receptor-like C-terminal transmembrane spanning segment domain-containing protein)
- W02B12.1 (Lipase_GDSL domain-containing protein)
- ZK616.1 (RRM domain-containing protein)

Set: fluid transport (GO:0042044)
